cytochrome P450 oxidoreductase deficiency
Saccharomyces cerevisiae S288C, Alliance of Genome Resources disease annotations

A steroid inherited metabolic disorder that is characterized by combined deficiency of P450C17 and P450C21 and accumulation of steroid metabolites and that has material basis in homozygous or compound heterozygous mutations in the POR gene, which encodes cytochrome p450 oxidoreductase, on chromosome 7q11.2.

Identifier: DOID:0080925
Synonyms: congenital adrenal hyperplasia due to cytochrome P450 oxidoreductase deficiency; disordered steroidogenesis due to cytochrome P450 oxidoreductase deficiency; DISORDERED STEROIDOGENESIS DUE TO POR DEFICIENCY
Parent terms: is a autosomal recessive disease; is a steroid inherited metabolic disorder
Evidence codes: IEA electronic annotation

Associated genes (1):
- NCP1 (NADPH--hemoprotein reductase): implicated via orthology, IEA based on POR (Hsa)
